cellular protein catabolic process
Mus musculus, miEAA, miRPathDB GO Biological process mature

microRNAs (2):
mmu-miR-1960, mmu-miR-682
